Disease: hereditary spastic paraplegia 57
Species: Xenopus laevis
Database: Alliance of Genome Resources disease annotations
Description: A hereditary spastic paraplegia that has material basis in mutation in the TFG gene on chromosome 3q12.
Identifier: DOID:0110809
Synonyms: autosomal recessive spastic paraplegia 57; autosomal recessive spastic paraplegia type 57; SPG57
Parent terms: is a autosomal recessive disease; is a hereditary spastic paraplegia
Evidence codes: IEA electronic annotation

Associated genes (2):
- tfg.L (trafficking from ER to golgi regulator L homeolog): implicated via orthology, IEA based on TFG (Hsa)
- tfg.S (trafficking from ER to golgi regulator S homeolog): implicated via orthology, IEA based on TFG (Hsa)
